# ATP6V0A1

Organism: Homo sapiens
Source: miEAA, NPInter mature

microRNAs (12):
hsa-miR-1231 hsa-miR-1255a hsa-miR-1272 hsa-miR-219a-1-3p hsa-miR-3134 hsa-miR-3174 hsa-miR-3202 hsa-miR-34b-3p hsa-miR-34c-3p hsa-miR-432-3p hsa-miR-542-3p hsa-miR-922
